# TAF1 MCF-7 hg19

Organism: Homo sapiens
Source: Enrichr library ENCODE TF ChIP-seq 2015
Set type: target genes near binding peaks of a transcription factor in ChIP experiments
Resource: http://genome.ucsc.edu/ENCODE/downloads.html

Genes (1695):
NDRG1, NRF1, PCNX4, PUM1, ARIH1, MRPL21, SNORD25, PCBP1, GNAI3, KBTBD4, STAG1, IER5, ACTN1, SYAP1, TMEM198B, SLC20A1, DSTYK, NACA, SEC11A, TRPM7, TKFC, RPL36, NDUFA12, PNN, APC,
UBR2, XTBD1, H4C16, ARFGAP2, QARS, DNAJC25, ATF4, MPLKIP, NIPBL, COX10, POU2F1, SACK1B, SKAP2, NRIP1, PRPF3, MIR320A, TARS2, FAF2, POLR2A, ALG2, AKIRIN2, MAN1A2, ZCCHC3, SNX13, EXOC4,
FRA10AC1, RPS2, LOC100128822, KLF6, ETS2, EMP2, SNX5, H2BC4, VPS25, GABPB1-IT1, BFAR, RLF, RPS12, SNRNP27, MAML3, CAPZA2, NSA2, MPHOSPH10, H2BC12, TERF2IP, GSS, VPS26A, NAA38, YIPF6, LOC100268168,
UGDH, PHLDA3, BTBD10, NDUFAF7, ATP5IF1, WDR91, NOL10, HSPA5, IQCH, YWHAE, NFAT5, ACTG1, ZWILCH, SLC44A1, SLC6A14, THBS1, RPS24, TFRC, SPATS2, ETFA, NR4A2, APRT, PCDH19, AZIN1, RGS16,
RPL3, DHX29, MIR1292, ACTR3, MAML1, NUDT1, H2AX, MRPL49, PTGR2, MRPS10, RPS26, LOC100289511, PSMG3-AS1, NDUFA1, ARL3, MAPK1IP1L, RPL10A, AFF4, RPF2, SPIN3, SERTAD1, PTEN, LSR, HNRNPD, EIPR1,
TMEM64, DPY19L3, TMEM63A, PTGES3, SLC39A9, PCF11, GANAB, HNRNPAB, H3C11, MRPS28, GTF2I, HMGB1, HSP90AB1, C11orf24, CDC42EP4, ZBED11, OAZ1, CCT4, ABTB2, FAM43A, NUP133, EPCAM, H2BC21, ZNF92, ACOT8,
TRIP11, SEC61G, NUP54, MRPL35, SS18, HUWE1, LOC100129716, DDIT3, PSMD4, AGK, RND1, H2BC11, SCFD1, H4C6, RPN1, TPMT, ZKSCAN1, PELP1, EED, OXA1L, GPR107, NCBP1, SENP6, SLC38A6, BOD1L1,
LNPK, MTERF4, JAK2, EEF1AKMT2, CNBP, LOC400604, STK17B, PCK2, LINC01547, RAPGEF6, ICE2, DRAM2, HIRA, TAX1BP3, POLG, CCNC, ABHD17B, TLE3, ACKR3, ZNF280C, TRAF3IP2-AS1, FTH1, USE1, CAPNS1, ZNF398,
RBM39, DBR1, PTCD2, ZC3HC1, ACBD6, BMPR2, LSM14A, WDR47, DNAJC25-GNG10, CDH1, DCPH1, ZNF2, CLDN4, IMMP1L, RAP2B, PAPSS1, SLC39A6, SKP1, MNAT1, TPRA1, RBM22, DENR, SMIM14, RAP1GDS1, GFM2,
OSBPL8, MIR423, EEIG1, TRMT5, SUPT7L, RBM12, GLG1, RNF103, SNHG3, NFKBIE, RNF34, EGLN3, NCOR1, TMSB4X, ELMOD3, PRDX3, PDXK, MRPL48, CLTA, E2F6, TCEA1, COA4, NIP7, IDI1, VPS72,
RPL36A-HNRNPH2, SPRTN, NMD3, USP15, IDE, ZC3H6, PDCD7, ZFAND1, COPS5, MTHFD2, ARRDC3, NSUN7, SMURF2, SNRNP70, LNPEP, HSPA2, RPL27, UBE2B, PPP1R2, DDB1, COPZ1, B4GALT4, PCYT1A, ZNF425, KIF20B,
JMJD6, PPID, WDFY3, XPR1, FAM161B, TPI1, ATP6V1H, GTF3C3, CALM2, ATRIP, SF3B3, LOC100506649, NABP1, ARV1, FLNB, FLJ32224, RBM14, ABCD4, GGPS1, NFX1, DOT1L, PROSER1, GGCX, MIR4651, CSRNP2,
LOC100507246, GOSR1, EIF4G2, TRMT11, SIPA1L3, MUS81, ESD, INTS12, RPL6, KRR1, NUDT9, PIGL, COQ4, ATXN2L, HNRNPM, LOC100630918, RCC1L, THOC5, TRAPPC2L, SAP18, AGA, STARD5, PEBP1, DNAJC30, MED21,
PRKAG1, SPHK2, SLC15A4, RPL38, EIF2A, RPL23A, PIM2, MAP4, FASTK, ARF6, MIR3184, HIRIP3, KLLN, SPICE1, COG8, CITED2, RAF1, MAU2, CNPY4, PRKDC, KRABD5, CPSF1, UNC13B, RSRC2, NDUFB9,
H2BC14, ISY1, ENDOG, TAPBPL, KAT8, ETAA1, THAP7, LEO1, CETN3, MGAT2, DOHH, UBAC2-AS1, EMC6, AMOTL2, UBL7, MTF2, SMIM15, SEC23B, KIFBP, APMAP, KITLG, ERCC6L2, ALG5, TAF12, HADHA,
SLC33A1, NFYB, ZDHHC7, SEC24C, DCAF8, DNTTIP2, PSMB4, CNOT7, OGG1, MRFAP1, PRR13, ATP5F1B, GLS, CARD8, COQ8A, H2AC12, TAF2, TMEM68, ORC5, KRT18, SF3B1, GOLGA4, RPL7A, UBE3B, RACK1,
NEK7, GART, BZW1, CDK10, PLK2, ZNF410, HNRNPA2B1, BANF1, BAIAP2, WDR20, SNX17, H1-10, GNB2, SART1, CCNT2, LOC100506939, MRPL39, ACOX1, PPP1CC, SUGT1P3, MAN1B1, PSPH, ZC3H7A, NAP1L1, GTF2A2,
INTS8, DKK1, XBP1, LETMD1, RSF1, RPL9, RPS10-NUDT3, CPNE1, UACA, LOC152217, NOCT, EIF3A, ABHD11, RPL5, ABHD18, WDFY3-AS2, NKIRAS1, TAF8, CRLS1, SCARNA2, MAT2A, H3C4, MRPS7, HSPE1-MOB4, WDR4,
URM1, FAM133B, TIGD1, MBTPS2, ZNFX1, GTF3C2, FKBP3, DNAJC7, ZFAT, NOM1, SYTL2, UBR3, PPP1CA, SMAD6, FDXR, DDX1, GARS1, ATXN7L2, BCL2L11, CFL1, NCSTN, LOH12CR2, RIOK1, PPFIA1, NKIRAS2,
SKA3, HSPE1, SRSF7, GTF3C6, COA5, EIF2B4, CTNNB1, C14orf119, NSRP1, FBXO36, NAMPT, RNPS1, CCDC6, TESK2, SSBP2, UBIAD1, ZNF408, FGFR1OP2, RCOR1, PDSS2, SYPL1, MLH1, USP53, PPP2CA, SUGCT,
ZNF253, NSUN5, NANS, ANKRD46, UQCR10, FAU, ST8SIA4, MBD4, H2AC8, ZSWIM3, CEBPZ, LRATD2, THAP5, RANBP3, ZNF267, BORCS8-MEF2B, MIR4442, C8orf33, TAOK3, RBSN, MGME1, MAP3K11, MRPL40, RAB14, MIR4522,
LASP1, LOC644656, ORMDL1, WSB1, RAB8A, GABPB2, TMEM101, DRG2, CYCS, TRIR, CSNK1G3, SERP1, MYH9, SNX1, LIAS, TUFT1, SPTSSA, CALM1, INTS6, TUBGCP5, COPS4, BAMBI, PSMD8, SLC25A30, ERH,
YKT6, CREB3L4, ESRP2, RPL17-C18orf32, SLC4A1AP, HNRNPU, METTL9, INTS5, ZNF148, POLR3D, SEPTIN7, ZNF174, MRPL20, MOB1A, SNHG32, IMP3, SLC25A40, NUCLEOLIN, PA2G4, FEM1C, CCNK, GORAB, PMS2P4, CHMP1B, JUN,
SMG5, DBI, HIF1A, RPS19, COX7A2, NEURL2, RPL12, CRBN, CMTR2, PCNP, TTC17, SRSF2, METAP2, GBA1, CLDN3, SLC3A2, PSMC3, KIF22, RARS2, MYBBP1A, INO80D, SKIC8, CCNL2, NPM1, PGRMC1,
PRPSAP1, NDUFA9, NOP56, MDC1, LOC645212, SNHG15, ACTN4, METTL18, PPP4R3A, RHOB, ERMARD, LOC440288, PPP3CA-DT, ASL, CHERP, MAGEF1, H2BC13, USPL1, KLF10, RHOA, YBX1, MARCHF3, ARPC5L, RPS16, COX20,
RPL13A, SRSF4, UBB, VPS37A, MAP3K8, MRPL32, DANCR, NPLOC4, RPS27L, DHX15, RPL11, C11orf58, TMEM179B, RPS21, USP21, PCMTD1, ALDH3A2, DUSP1, NELFA, ACBD5, NIPSNAP1, MRPS24, BTF3, WARS2, PEX39,
CSNK1A1, TAF13, PPP1R21, MRPL44, DMTF1, GADD45B, CPEB4, UBE2L3, BRAP, MIR4754, GNAI2, JUNB, IRF1, NUP188, TRAPPC4, LRRFIP2, DNAJB9, PLPP3, RPL24, E2F3, ACTR1B, ADH5, RICTOR, HACD2, FASTKD4,
APBB2, TBCC, RPS10, RBM3, DSP, IVNS1ABP, PRXL2A, CNOT6, TMEM79, CLIC4, REXO4, ZNF282, ZNF292, THAP7-AS1, FBXO28, THEM6, TOMM7, ST20, TK1, DHTKD1, PNRC1, MYO1E, TIMM22, UQCRB, RPP38,
ANKHD1-EIF4EBP3, MARCHF7, ASXL2, WASL, HSP90AA1, KLHDC4, ADAM17, MIR1281, FAM216A, RPL35, MTREX, HNRNPC, SNHG9, TEN1, DCP1A, OARD1, DPY19L4, SRRT, TSC1, UGP2, PPM1G, GPBP1, H3P6, RPL29, TUT7,
AGGF1, MRPL9, DBT, MRM2, RSL1D1, GDI2, LOC100128164, HNRNPF, TRMT10C, GDF15, RPL4, EEF2, RRP15, RPS15, MED22, KBTBD2, WDR33, SF3B4, DIPK2A, CHMP5, DGAT1, SNRNP35, GSTCD, SLX9, CHTOP,
AQR, MRPS18C, GTF2B, VCL, UBAC2, H2BC17, BUD31, RPL8, CROT, NOL11, HDLBP, TP53TG1, C15orf40, DLX3, BPGM, CPSF7, LOC729156, TMEM39A, PFDN5, BZW2, FOS, NUS1, DSCAM-AS1, GRPEL1, CALR,
ZMYM5, CCT2, NUP88, SNHG12, SDHAF2, NMT1, POLH, H4C1, MCCC2, CFAP410, FBXO21, DDX23, EMC9, ALDH7A1, RIPK2, LOC400027, GTF2A1, NIT1, IER2, NUP160, DHODH, PPP2R5D, SEC13, CMC1, GADD45A,
NOL8, H2AC25, LOC728066, SNORA50C, LOC284080, H3C10, CFAP119, SNORD55, DCAF15, CD2AP, TXNDC16, IST1, ELP4, YTHDC2, RABEP1, CCDC137, BCLAF1, RPSA, SLC38A1, EAPP, MTCH2, TCF12, PGS1, CLNS1A, EPM2AIP1,
PSRC1, LRR1, POLR1A, RPS23, ZNF627, ZNF180, NAA35, ABHD12, SNORA57, PHLDA1, CDKN1B, EIF5, DGCR8, SNHG8, UNC50, TTC31, PHIP, SMDT1, UFL1, SNHG6, EEF1G, PCBP1-AS1, SEC31A, ABCB7, SFXN2,
LOC652276, KDM1A, VCPKMT, MRPS34, LOC100289361, H3C8, SNRPB, TM7SF2, EIF2D, NDUFA3, TM2D1, LOC100507501, FAM149B1, DPM1, ZNF778, ZC3H10, CRKL, IKZF5, MAN2C1, NRDC, UFC1, RAB10, ZNF564, BBS4, ANKRD13C,
RBMX, FTL, IQGAP1, EIF3J, LOC100288846, TATDN1, MDM4, UQCC3, FARSA, PPP3CA, XPO5, TOMM6, CBX3, ITPR1, ATP1B3, YTHDC1, PDAP1, TSPYL5, CFAP298, SLC10A3, NEAT1, AKAP9, ANAPC16, ZFP36L2, LOC388796,
AURKB, RIOX1, DPY30, HARS2, FEM1B, ZDHHC17, HSPB1, RPL26L1, MYLIP, SLC5A6, ERCC6L2-AS1, LOC100507053, CCDC142, KDM2A, ZC2HC1A, SNHG1, MYL6, NARF, NDUFV3, MAST4, PNRC2, MIR4519, EIF2B1, EHD1, LAP3,
ECD, AKR1A1, ACTR2, PAAF1, NELFCD, TGS1, FNBP4, MRPS27, CHCHD5, XRCC5, OXLD1, SNORA78, C11ORF48, SNX29, SLC1A5, GTF3C5, LRRC1, LSM3, ADGRV1, NDUFS3, RCC1, USP1, PABPC4, NHLRC3, RHBDD3,
CIAPIN1, PCIF1, TRA2A, CLTC, RPS28, DNAJA1, HAUS8, AFMID, PIGB, H2AC11, RPS25, DCAF10, SPTLC1, RBM25, MDH1, SPRYD4, PPIC, MEF2D, RAB11A, RAB28, NFE2L1, MIA3, SUMF1, DNAJA3, RPL41,
H2BC10, RPL30, SFN, TRIM4, BRK1, LRBA, RO60, LOC100128191, PSMD5, TXN, APLP2, MRPL22, JMY, MRPL42, RAP2C, ACADSB, ATP5MF-PTCD1, AP5M1, ATR, IARS1, MED1, PRP4K, KCTD5, KRCC1, STC1,
DDX54, H2AC14, TP53BP2, H1-5, PIGO, ZBTB4, NXNL2, EXOSC8, CYB561A3, ABI1, CCT6A3P, STAG3L4, NOL7, RUSF1, H3-3A, SLC71A1, DDX6, PACSIN2, SLC39A1, LOC340544, RPL22L1, ATAD2B, MRNIP, AP1G1, ZC3H15,
SUV39H2, LINC02913, ZNF629, REV3L, API5, LUZP1, EFNB1, RBBP7, CHCHD2, DDX5, SEPTIN2, H4C3, SUB1, VAMP4, U2SURP, PIGT, CSKMT, SPTLC2, ZSWIM7, RPAIN, DDX50, SLTM, RNF41, EP300, CSNK2A1,
SLC66A3, DYNC1H1, COA1, PWWP2A, CPSF2, GCH1, ARL14EP, GRPEL2, LOC219347, TOPORS, GLRX3, EIF4EBP2, NDUFA13, HNRNPA0, PPP2R5E, TRAPPC8, CAGE1, CHKA, TYSND1, RPL37, RBM15, KCNQ1OT1, KDM1B, SLC38A2, SESN2,
COG4, ATP23, TIPARP, TNPO1, COX5B, RANBP10, FOXA1, SAT1, ST3GAL1, LOC645431, SEC62, FNIP1, KARS1, ISY1-RAB43, MTIF3, QSOX1, ELOB, PPP2R1A, TCTA, MRTFA, SNORD60, EPHA7, SRP72, CXXC5, STAT1,
DTWD1, STX10, H2BC5, SYF2, SACK1D, EPHA4, PRPF38B, SNHG29, POLR2M, RPS6, GNPAT, SNRPE, IRX3, KIAA0753, LOC440944, KLHL25, EPCIP-AS1, SAR1A, RPL17, AMD1, CCNI, MRPL16, C1GALT1, CENPK, LRRC28,
PAWR, LTO1, LOC100289341, GAS5, ANKHD1, H2AC21, ATP6V1G1, MARCKSL1, RPL36AL, BLOC1S6, ZBTB37, DAAM1, RNF113A, ATL2, NVL, TGOLN2, METRNL, RNF115, MCM4, UBE2A, MKRN2, ALKBH1, SAP30L-AS1, RND3, CACYBP,
H3C1, SFPQ, H2BC8, TSTD2, ID2, NCK1, TYW5, MRPS9, GAN, RPS11, PDCD6, METTL2A, SAR1B, ZNF248, CDC37L1, G2E3, HTRA2, POLR3C, CHMP2B, MON2, LOC100129794, RBM34, ELF3, TAF7, ZNF48,
POLR2G, WDR1, PPP1R15B, SCAMP1, BBX, MORC3, VPS51, STYXL1, UBE2D2, RPL36A, PTDSS1, SOCS1, UBE2W, ANXA4, RB1CC1, ELL, PTCD3, SUMO2, ZMAT5, NDUFB1, HS3ST3B1, ZFYVE16, LOC644246, LGMN, CLK1,
RPS13, UQCC6, RNF7, UBE2Z, MCU, TTC13, MINDY2, SIX4, DNAJB6, SLC2A1, COMMD1, ATG16L2, ACAD10, HAPSTR1, KDM6A, TOB2, CCDC7, MAFB, GPATCH3, PTPN13, G3BP1, MRPS16, CSE1L, PFDN2, UTP11,
TAB1, CHCHD7, SPOUT1, H1-2, BMS1, COMMD3, RPL10, TMEM131, KPNA2, NDUFA7, LOC100129961, PMPCA, TMEM138, RPS3A, RPS7, DSCC1, CUTC, NUFIP2, PPIA, EXOC5, MICU2, USF1, KAT6A, PPCS, BCL6,
PSMA2, SLC25A16, IER5L, RPS8, EPRS1, MIR4449, GID8, UQCRH, BTG1, ID1, EXOSC3, KAT7, PPDPF, AAMDC, C6orf141, CPSF6, CCNG1, TXNDC17, GATAD1, GALNT10, SLIRP, UNC79, ZNF143, ZBTB11, XPOT,
COQ10B, YLPM1, GMPS, DISP3, TMEM126A, ANKMY2, NOSIP, AP3S1, MBTPS1, ZFAND5, SGO1, UBA52, AAGAB, HADHB, RPUSD4, NFATC2IP, ZFAND2B, ZHX1-C8orf76, BAG1, TMEM87B, JARID2, H2BC6, LRCH3, RAD23B, TMSB10,
TIMMDC1, BTBD7, OAT, H2AC20, MIR3175, LOC100130275, PPM1B, LMNA, PKM, RSBN1L, DNAJC8, MRPL58, LACTB2, SREK1, POLR2C, RABGAP1, GALNS, DAZAP2, AUP1, H1-4, PLSCR1, MYLK-AS1, ZSCAN32, FAM219A, RUFY1,
NXF1, METTL23, SLC30A6, BORCS5, ATP5MF, CBX4, COQ5, DCP2, NRBP1, DDX59, ZNF18, EXOSC2, EXOC8, IDH3B, RPL26, RPP38-DT, RNF4, LOC100288181, CENPP, EMC2, COX19, ERI2, CD55, TMEM70, VAMP1,
PCCB, RPLP1, RPL14, EEF1A1, TIAL1, MCEE, COPA, H2AZ1, HEATR5A, PTPN4, ZNF786, PPWD1, UNC45A, TPRN, ERN1, CEP192, PMS1, SLC25A14, ITGA3, CCT6A2P, FUS, RASA1, TTC32, PRKAB2, FBXO22,
BCKDHB, TRAFD1, CCT6A, PDGFB, DEPTOR, SLC19A2, TTC19, POR, THBD, GRIPAP1, GLCE, BLTP3B, H1-10-AS1, SNHG7, H4C8, COMMD3-BMI1, ATG12, HARS1, H2AC7, ENTR1, PAXBP1, RPL37A, TP53, INTS9, HSPD1,
SP3, KANSL2, BMS1P4, C9orf85, AMZ2P1, HNRNPH3, RGL2, AP3S2, TMA16, TDG, RPL7L1, MED23, ZFP62, IER3, TMPO, SLC9A1, DNAI1, XPC, TOR1A, EXT1, LOC253039, LRSAM1, GLCCI1, FNDC3B, BCL2L13,
SIRAL1, C19orf48P, RNF6, MIR1538, FASN, TRIP4, KCTD10, LOC256880, C2orf76, RRP36, UGGT1, HBS1L, TRIM25, ZSWIM6, KIDINS220, LAPTM4A, GLYR1, MXD1, NCBP2, XRN2, ATF7IP2, RPLP0, C1orf53, PIK3R1, HNRNPH1,
UGCG, RPS9, AMACR, FSAF1, GTF2H3, PGD, MMAA, POLR3G, FASTKD2, PABPC1, PTAR1, MRPL30, CADM1, RNF169, ZMPSTE24, FLYWCH2, PSMG3, H2AC6, SAP30L, PPP1R8, KDM4D, DCAKD, SRSF3, TMBIM6, VPS13B,
DDIT4, DNAJC19, RPL13, LEMD3, RPL31, ITGAV, H3C12, PSPC1, ELP2, MRPS30, SLC50A1, HES1, LIN7C, H2BC7, KDM5C, CCT7, TMEM223, ACSL3, LOC100616668, KLHL27, FIGNL1, IFT122, ZFAND3, ULK1, MIGA2,
RPL27A, UBN2, OGT, SUGP1, RALA, EIF4A1, LLGL2, RETSAT, EIF4E2, EIF1AD, KPNA5, H3-3B, INTS13, MED4, FYRD1, SUGT1, PCLO, CIAO3, SNRNP48, SELENOW, LOC678655, NGRN, KLF5, MAPKAP1, FBXO42,
NQO1, PAK4, LOC81691, TP53RK, CEP350, CBX5, DOLK, SARAF, RBM14-RBM4, XPO1, PPP4R3B, SELENOT, ANKFY1, CAND1, UBR5, KIAA2013, MRPL3, ZFAND6, SLC25A3, MYH7B, ZDHHC4, C5orf34, MRPL1, H4C4, ORC3,
H2BC26, TBX3, NR3C2, TM2D3, LOC145783, RFXANK, KNTC1, ZNF621, HMBOX1, MDH2, PHKG2, FAM227B, LOC148413, DCPS, TSEN2, YY1AP1, EME2, HIGD2B, BAG3, RPL18, CARD8-AS1, SCAF1, TMEM128, MITD1, EWSR1,
PSMC6, PHF21A, ENTPD3-AS1, MEIS1, DDX46, H2AJ, UBA3, H2AC13, TNPO3, STAG2, ZWINT, IRX2-DT, TSC22D2, RAD1, RPS14, STRADA, ASNS, VBP1, MACIR, RPL23, TMED2, RPS4X, BRWD1, PLEKHM3, CA8,
FOSL2, MYO6, CCND1, ASH2L, ZNF700, LRRC41, RABGEF1, SYDE2, CKS2, ARL6IP1, H2BC9, USP3, RPL13AP5, RBM28, ARHGAP1, INTS14, LOC93622, PMAIP1, PDLIM7, BRIX1, ZNF672, TRUB1, PSMD2, AFG2B, GINS1,
HSPA4, MAVS, SIKE1, S100A13, USP42, MARCHF6, RPS15A, H4C5, PARK7, ZNF703, SF3B5, ATAD2, DNAJC14, MPDU1, ANP32E, P4HA1, PCNT, PNP, CWC15, PSMB6, KDM5B, ARPC1A, RMND1, TEN1-CDK3, ZNF689,
CUL7, WASF2, F11R, ZMYND12, ZNF414, DHPS, NDUFAF1, SNHG5, WDPCP, RPL28, RPL39, IGHMBP2, LOC100289230, TUBA1C, EPHB3, WTAP, IPO4, TRUB2, MBLAC2, ARL15, RMND5B, SF3B2, BUD23, FCHO2, MEF2A,
MLLT10, MDH1B, ANKRD13C-DT, EZH2, ECI1, LLPH, STK11, COX6B1, C21orf91, HELQ, SPTSSB, EIF4A2, BORCS8, RINT1, DYNLT2, CCDC121, MMADHC, COQ9, MRPL51, BDNF-AS
